Spleen-regulatory T Cell
Homo sapiens, Enrichr library Tabula Sapiens

Set type: marker genes of a cell type
Resource: https://tabula-sapiens-portal.ds.czbiohub.org/

Genes (100):
TPT1, RPS13, EEF1A1, RPL13A, RPLP2, RPL5, RPL7A, RPL32, RPS27, RPSA, RPL14, RPL15, RPS3, RPS2, RPL30, RPS19, RPLP1, RPS15A, CD52, HLA-A, RPL37, GAPDH, RPL37A, RPS5, RPL26,
RPS6, RPL18, PTMA, HLA-B, TSC22D3, RPL23A, RPL6, RPL10A, RPS9, RPL28, RPL41, H3-3B, EEF2, FTL, RACK1, KLF2, RPS24, RPS15, UBA52, ZFP36L2, ACTG1, MT-CO1, RPL34, NACA, RPL27A,
RPS8, IL32, JUND, SRGN, RPL35, RPS28, RPL39, RPL19, RPL3, RPL8, B2M, TMSB4X, RPS27A, BTG1, RPS25, MT-CO2, ATP5F1E, RPL36, RPS18, RPS21, RPL12, S100A4, RPL9, MT-ND1, RPS7,
MT-CO3, RPS29, CALM1, TMSB10, RPS11, PFN1, MT-CYB, H4C3, RPS3A, EIF1, RPL35A, RPL21, RPS14, FTH1, RPLP0, MT-ND3, FAU, RPS23, MT-ND4, RPS16, RPS4X, RPL29, RPL18A, MT-ATP6, RPL11
